Gene list: MP:0009766 increased sensitivity to xenobiotic induced morbidity/mortality
Species: Mus musculus
Database: Enrichr library MGI Mammalian Phenotype 2017
Set type: genes associated with a phenotype

Genes (95):
- Abcb6 (ATP-binding cassette, sub-family B member 6)
- Abcc1 (ATP-binding cassette, sub-family C member 1)
- Ache (acetylcholinesterase)
- Adh5 (alcohol dehydrogenase 5 (class III), chi polypeptide)
- Ahr (aryl-hydrocarbon receptor)
- Als2 (alsin Rho guanine nucleotide exchange factor)
- Anxa1 (annexin A1)
- Apod (apolipoprotein D)
- Atf6 (activating transcription factor 6)
- Rad54l (RAD54 like (S. cerevisiae))
- B3gnt6 (UDP-GlcNAc:betaGal beta-1,3-N-acetylglucosaminyltransferase 6)
- Bche (butyrylcholinesterase)
- Blmh (bleomycin hydrolase)
- Brca1 (breast cancer 1, early onset)
- Cacna1a (calcium channel, voltage-dependent, P/Q type, alpha 1A subunit)
- Cdkn1a (cyclin dependent kinase inhibitor 1A)
- Cnr1 (cannabinoid receptor 1)
- Cpa3 (carboxypeptidase A3, mast cell)
- Crlf2 (cytokine receptor-like factor 2)
- Cyp2e1 (cytochrome P450, family 2, subfamily e, polypeptide 1)
- Dock2 (dedicator of cyto-kinesis 2)
- Dusp1 (dual specificity phosphatase 1)
- Ercc1 (excision repair cross-complementing rodent repair deficiency, complementation group 1)
- Fads1 (fatty acid desaturase 1)
- Fah (fumarylacetoacetate hydrolase)
- Faim (Fas apoptotic inhibitory molecule)
- Ffar2 (free fatty acid receptor 2)
- Foxo3 (forkhead box O3)
- Gclm (glutamate-cysteine ligase, modifier subunit)
- Glp2r (glucagon-like peptide 2 receptor)
- Gnai2 (G protein subunit alpha i2)
- Grm7 (glutamate receptor, metabotropic 7)
- Gsta3 (glutathione S-transferase, alpha 3)
- Hgfac (hepatocyte growth factor activator)
- Hp (haptoglobin)
- Htr2c (5-hydroxytryptamine (serotonin) receptor 2C)
- Htr7 (5-hydroxytryptamine (serotonin) receptor 7)
- Ifng (interferon gamma)
- Il12b (interleukin 12b)
- Il23a (interleukin 23, alpha subunit p19)
- Il27ra (interleukin 27 receptor, alpha)
- Il6st (interleukin 6 signal transducer)
- Ing4 (inhibitor of growth family, member 4)
- Ip6k2 (inositol hexaphosphate kinase 2)
- Irf1 (interferon regulatory factor 1)
- Ivns1abp (influenza virus NS1A binding protein)
- Jam2 (junction adhesion molecule 2)
- Kcnk2 (potassium channel, subfamily K, member 2)
- Kit (Kit proto-oncogene receptor tyrosine kinase)
- Klk8 (kallikrein related-peptidase 8)
- Ltb (lymphotoxin B)
- Map3k8 (mitogen-activated protein kinase kinase kinase 8)
- Mbtps1 (membrane-bound transcription factor peptidase, site 1)
- Mecom (MDS1 and EVI1 complex locus)
- Mir144 (microRNA 144)
- Mir451a (microRNA 451a)
- Mmp7 (matrix metallopeptidase 7)
- Mmp9 (matrix metallopeptidase 9)
- Mst1r (macrophage stimulating 1 receptor (c-met-related tyrosine kinase))
- Muc2 (mucin 2)
- Nfe2l2 (nuclear factor, erythroid derived 2, like 2)
- Nlrp6 (NLR family, pyrin domain containing 6)
- Npas4 (neuronal PAS domain protein 4)
- Npy2r (neuropeptide Y receptor Y2)
- Nrg1 (neuregulin 1)
- Pcsk1 (proprotein convertase subtilisin/kexin type 1)
- Pglyrp1 (peptidoglycan recognition protein 1)
- Pglyrp2 (peptidoglycan recognition protein 2)
- Pglyrp3 (peptidoglycan recognition protein 3)
- Plcl1 (phospholipase C-like 1)
- Pnpla6 (patatin-like phospholipase domain containing 6)
- Pparg (peroxisome proliferator activated receptor gamma)
- Ptgs1 (prostaglandin-endoperoxide synthase 1)
- Ptgs2 (prostaglandin-endoperoxide synthase 2)
- Rad54b (RAD54 homolog B (S. cerevisiae))
- Rgs4 (regulator of G-protein signaling 4)
- Ryr1 (ryanodine receptor 1, skeletal muscle)
- Sdc4 (syndecan 4)
- Sirt2 (sirtuin 2)
- Skil (SKI-like proto-oncogene)
- Slc4a1 (solute carrier family 4 (anion exchanger), member 1)
- Slc5a7 (solute carrier family 5 (choline transporter), member 7)
- Lat2 (linker for activation of T cells family, member 2)
- Socs1 (suppressor of cytokine signaling 1)
- Sod1 (superoxide dismutase 1, soluble)
- Srxn1 (sulfiredoxin 1 homolog (S. cerevisiae))
- Tpmt (thiopurine methyltransferase)
- Trp53 (transformation related protein 53)
- Trp53inp1 (transformation related protein 53 inducible nuclear protein 1)
- Tslp (thymic stromal lymphopoietin)
- Utrn (utrophin)
- Vasn (vasorin)
- Vdr (vitamin D (1,25-dihydroxyvitamin D3) receptor)
- Wwp2 (WW domain containing E3 ubiquitin protein ligase 2)
- Zfp148 (zinc finger protein 148)
